# Melanoma, Cloudman S91

Organism: Homo sapiens
Source: DisGeNET, curated associations
Class: Neoplastic Process; Experimental Model of Disease

Associated genes (7):
- BRAF (B-Raf proto-oncogene, serine/threonine kinase): score 0.30; CTD; 2 papers
- CALR (calreticulin): score 0.30; CTD; 1 papers
- IFNB1 (interferon beta 1): score 0.30; CTD; 1 papers
- PTEN (phosphatase and tensin homolog): score 0.30; CTD; 1 papers
- PXN (paxillin): score 0.30; CTD; 1 papers
- KDM1A (lysine demethylase 1A): score 0.30; CTD; 1 papers
- KDM4C (lysine demethylase 4C): score 0.30; CTD; 1 papers

UMLS: C0009075
